Human adenovirus Chiba_E086/2012 gp19K (gene: E3)
Homo sapiens, Enrichr library Virus-Host PPI P-HIPSTer 2020

Set type: human proteins that interact, or are predicted to interact, with a virus or viral protein
Resource: http://phipster.org/

Genes (34):
B2M, BRCA1, CD8A, CTNNB1, FN1, GRB2, HLA-A, HLA-B, HLA-C, HLA-DMA, HLA-DPA1, HLA-DQA2, HLA-DRA, HLA-DRB1, HLA-E, HLA-F, HLA-G, HLA-H, ITGA4, KIR3DS1, LILRB1, LILRB2, PSMD4, RAET1G, RAET1L,
RB1, RBL1, SMAD3, SRC, STAT1, STAT3, ULBP1, ULBP2, VCAM1
